Organism: Homo sapiens
Source: Harmonizome dataset HMDB Metabolites of Enzymes
Set type: metabolite
Association: protein-metabolite associations by manual literature curation
Measurement: association by literature curation

Genes (34):
APOA1 APOA4 APOA5 APOB APOC3 APOE CD36 CEL CES1 CETP CPT1A CPT1B CPT2 DGAT1 DGAT2 LIPA LIPC LIPE LIPF LIPG LPL MGLL MOGAT1 MOGAT2 MOGAT3
MTTP P4HB PLB1 PNLIP PNLIPRP1 PNLIPRP2 PNPLA3 PNPLA4 SLC27A1

Gene list: TG(18:2(9Z,12Z)/22:5(7Z,10Z,13Z,16Z,19Z)/22:4(7Z,10Z,13Z,16Z))
Link: http://www.hmdb.ca/metabolites/HMDB52807
